amyloid-beta clearance
Canis lupus familiaris, Gene Ontology annotations

The process in which amyloid-beta is removed from extracellular brain regions by mechanisms involving cell surface receptors.

Identifier: GO:0097242
Synonyms: beta-amyloid clearance
Parent terms: is a multicellular organismal process
Child terms with annotated genes: amyloid-beta clearance by transcytosis (6); amyloid-beta clearance by cellular catabolic process (5)
Aspect: biological process
Evidence codes: IBA biological aspect of ancestor; IEA electronic annotation

Genes annotated directly (1):
- MSR1 (macrophage scavenger receptor 1): involved in, IBA; IEA

Genes annotated directly: involved in, IEA (6):
- C3 (complement C3)
- C5AR1 (complement C5a receptor 1)
- CLU (clusterin)
- IDE (insulin degrading enzyme)
- MME (membrane metalloendopeptidase)
- SYK (spleen associated tyrosine kinase)

Further genes annotated to more specific terms (9):
LRP1, LRP6, RAB5A, CLTC, LRPAP1, LRP4, RAB11A, CD36, TREM2
